# PMC8037087 F2

Organism: Homo sapiens
Source: Enrichr library PFOCR Pathways 2023
Set type: genes read from a pathway figure of a published paper
Resource: https://pfocr.wikipathways.org/

Genes (11):
- CDH1 (cadherin 1)
- CDK4 (cyclin dependent kinase 4)
- CXCR4 (C-X-C motif chemokine receptor 4)
- FOS (Fos proto-oncogene, AP-1 transcription factor subunit)
- ICAM1 (intercellular adhesion molecule 1)
- JUN (Jun proto-oncogene, AP-1 transcription factor subunit)
- JUNB (JunB proto-oncogene, AP-1 transcription factor subunit)
- MMP2 (matrix metallopeptidase 2)
- MMP9 (matrix metallopeptidase 9)
- SMAD2 (SMAD family member 2)
- SMAD3 (SMAD family member 3)

Study: PMC8037087
